Set: Sjogren`s Syndrome
Species: Homo sapiens
Database: Enrichr library GeDiPNet 2023
Set type: genes associated with a disease
Resource: http://gedipnet.bicnirrh.res.in/

Genes (23):
- HLA-DPB1 (major histocompatibility complex, class II, DP beta 1)
- GTF2I (general transcription factor IIi)
- STAT4 (signal transducer and activator of transcription 4)
- NCF1 (neutrophil cytosolic factor 1)
- SHISA9 (shisa family member 9)
- KLRG1 (killer cell lectin like receptor G1)
- DGKQ (diacylglycerol kinase theta)
- RELN (reelin)
- COL11A2P1 (collagen type XI alpha 2 pseudogene 1)
- TNIP1 (TNFAIP3 interacting protein 1)
- FCGR2A (Fc gamma receptor IIa)
- ITSN2 (intersectin 2)
- IL12A (interleukin 12A)
- IRAK1BP1 (interleukin 1 receptor associated kinase 1 binding protein 1)
- IL12A-AS1 (IL12A antisense RNA 1)
- PRDM1 (PR/SET domain 1)
- TNPO3 (transportin 3)
- HLA-DRA (major histocompatibility complex, class II, DR alpha)
- IRF5 (interferon regulatory factor 5)
- PTTG1 (PTTG1 regulator of sister chromatid separation, securin)
- BLK (BLK proto-oncogene, Src family tyrosine kinase)
- TNFAIP3 (TNF alpha induced protein 3)
- PHIP (PHIP subunit of CUL4-Ring ligase complex)
